GO term: midbrain dopaminergic neuron differentiation
Species: Rattus norvegicus
Database: Gene Ontology annotations
Description: The process in which a relatively unspecialized cell acquires the specialized features of a midbrain dopaminergic neuron.
Identifier: GO:1904948
Synonyms: DA neurogenesis from midbrain floor plate; mDA neuron differentiation; midbrain DA neurogenesis; midbrain dopaminergic neuron production
Parent terms: is a central nervous system neuron differentiation; is a dopaminergic neuron differentiation; part of midbrain development
Aspect: biological process
Evidence codes: IEA electronic annotation; ISO sequence orthology

Genes annotated directly (2):
- Wnt1 (Wnt family member 1): involved in, IEA; ISO
- Lmx1a (LIM homeobox transcription factor 1 alpha): involved in, IEA; ISO

Genes annotated directly: involved in, ISO (9):
Ctnnb1, Rac1, Wnt3, Ryk, Wnt2, Wnt5a, Wnt9b, Asz1, Csnk1d
